# wide pore channel activity

Organism: Rattus norvegicus
Source: Gene Ontology annotations
Aspect: molecular function
Evidence codes: IBA biological aspect of ancestor; IEA electronic annotation; ISO sequence orthology; ISS sequence or structural similarity

Enables the energy-independent facilitated diffusion of propanediol through a large pore, un-gated channel. Examples include gap junctions, which transport substances from one cell to another; and porins which transport substances in and out of bacteria, mitochondria and chloroplasts.

Genes annotated directly (11):
- Panx1 (Pannexin 1): enables, IBA
- C8b (complement C8 beta chain): contributes to, IEA; ISO
- Mpeg1 (macrophage expressed 1): enables, ISS; ISO
- Gsdme (gasdermin E): enables, IBA; IEA; ISO
- Gsdma (gasdermin A): enables, ISO
- Gsdmc (gasdermin C): enables, ISO
- Gsdmd (gasdermin D): enables, ISO
- Panx3 (pannexin 3): enables, IBA
- Panx2 (pannexin 2): enables, IBA
- C8a (complement C8 alpha chain): contributes to, IEA; ISO
- Prf1 (perforin 1): enables, ISS; IBA; ISO

Genes annotated directly: contributes to, ISO (5):
C7, C9, C5, C6, C8g

Further genes annotated to more specific terms (20):
- Bak1 (BCL2-antagonist/killer 1)
- Gja1 (gap junction protein, alpha 1)
- Gja10 (gap junction protein, alpha 10)
- Gja3 (gap junction protein, alpha 3)
- Gja4 (gap junction protein, alpha 4)
- Gja5 (gap junction protein, alpha 5)
- Gja6 (gap junction protein, alpha 6)
- Gja8 (gap junction protein, alpha 8)
- Gjb1 (gap junction protein, beta 1)
- Gjb2 (gap junction protein, beta 2)
- Gjb3 (gap junction protein, beta 3)
- Gjb4 (gap junction protein, beta 4)
- Gjb5 (gap junction protein, beta 5)
- Gjb6 (gap junction protein, beta 6)
- Gjc1 (gap junction protein, gamma 1)
- Gjc2 (gap junction protein, gamma 2)
- Gjd2 (gap junction protein, delta 2)
- Gjd3 (gap junction protein, delta 3)
- Gjd4 (gap junction protein, delta 4)
- Gje1 (gap junction protein, epsilon 1)

Identifier: GO:0022829
Synonyms: non-gated, wide pore channel activity
Parent terms: is a channel activity
Child terms with annotated genes: gap junction channel activity (22); porin activity (1); gap junction hemi-channel activity (4)
